Disease: neurodevelopmental disorder with dysmorphic facies and behavioral abnormalities
Species: Danio rerio
Database: Alliance of Genome Resources disease annotations
Description: An autosomal dominant intellectual developmental disorder that has material basis in heterozygous mutation in the SRSF1 gene on chromosome 17q22.
Identifier: DOID:0070513
Synonyms: NEDFBA
Parent terms: is a autosomal dominant intellectual developmental disorder
Evidence codes: IEA electronic annotation

Associated genes (2):
- srsf1a (serine and arginine rich splicing factor 1a): implicated via orthology, IEA based on SRSF1 (Hsa)
- srsf1b (serine and arginine rich splicing factor 1b): implicated via orthology, IEA based on SRSF1 (Hsa)
